Organism: Homo sapiens
Source: MSigDB 2026.2.Hs, Human Phenotype Ontology

Members (403):
CBL, PSMD12, CDT1, RPL5, ASPH, TNPO2, SEC61A1, MYLK, DHX9, ACTA2, SMC1A, SIN3A, MKS1, SRCAP, DIS3L2, SLC29A3, COX7B, ADAMTS3, COL2A1, FAM20C, DGCR2, RPS19, CTU2, PIGN, BRCC3,
MESD, SETD2, JKAMP, MYL11, MRPS22, SUZ12, AFG2A, FBN1, ADAMTSL2, ASXL1, RNU4-2, ERCC3, GTF2E2, FUT8, NAV3, WNT5A, GLI3, SLC4A10, PRMT7, SIX5, DVL1, JARID2, FRA10AC1, B3GAT3, IFT27,
BMP4, NDUFB11, C1GALT1C1, SPEG, FARS2, THOC6, SLC6A9, ARID1B, MFAP5, NSDHL, KIF7, WBP4, CREB3L1, CRLF1, PRKG1, ASXL3, C2CD3, KIF15, RAP1B, POGZ, MKKS, ZC4H2, NARS1, ATP6V0A2, LBR,
HBA1, KPTN, TXNDC15, ORC1, RSPO2, H4C5, TAF4, EFEMP2, BBS9, MED25, MEGF8, EDEM3, MAPKAPK5, SMAD2, WSB2, GABRA3, NAA80, ZBTB24, TGFBR1, BBS5, SIX1, RAP1GDS1, NUP88, KDM2B, MYCN,
NBN, EDN1, HIVEP2, CARS1, SLC35A3, FASTKD5, RARB, DONSON, EXOSC1, ARCN1, BANF1, LZTFL1, MAGEL2, ATPAF2, CHST14, SGSM3, CRIPT, TRIM32, COG7, SDCCAG8, FOXE1, SLC25A24, IBA57, RTTN, ESS2,
FOXP1, CEP19, BIN1, PAX1, TBCB, IFT172, BLM, ALG13, DPYD, SMOC1, POLR1B, CEP290, ESAM, INTS11, SEC24D, CDC45, CEP55, ASXL2, CCDC88A, COL1A2, PUF60, ATXN7L3, HBA2, NSMCE2, BBS4,
DOT1L, CA2, RAB34, FDFT1, GAD1, PMM2, TUBA1A, CFAP418, ZNHIT3, BBIP1, DGCR6, PREPL, MYH11, PDGFRB, SCNM1, CIROZ, SCN4A, WNK3, AMOTL1, GLE1, COL3A1, CHD8, GMNN, POLR1A, SMC3,
OTUD6B, HYMAI, CANT1, IGBP1, INTU, NSD1, BBS2, TCOF1, USB1, ITGA8, POLR1C, PRR12, TAF1, NPHP1, KDM6A, EED, BBS12, COG5, PCNT, CTBP1, DSE, ERCC2, RBSN, AMER1, CEP120,
MADD, GBA1, TSHZ3, NUDT2, TMEM107, IGF2, CCBE1, HNRNPH1, ACTG1, FRYL, EMILIN1, KLHL20, CREBBP, HS2ST1, EIF4A3, ELN, FAT4, TRIP11, SELENON, ACTA1, CEP135, COG6, LTBP4, MPLKIP, SETBP1,
FOXF1, IDH1, SMAD4, CNTNAP1, TGFB3, HPDL, HNRNPK, FOXE3, SNRPN, HCCS, KAT6B, OTUD5, KMT2D, MED16, DHCR7, BBS1, RELN, FRMPD4, CPAP, ATP6V1A, SMAD3, ZNF699, EYA1, EP300, FTO,
DLK1, HEY2, ELFN1, LGI4, UBE3B, DDB1, UBR5, ROR2, HECTD4, ZMPSTE24, MAT2A, PLAGL1, WDR11, TRIP4, IFT74, SLC10A7, NFIX, H4C3, DYRK1A, EXOSC5, FZD2, SCO2, CTNND2, AARS1, FANCB,
KAT6A, MOGS, MIA3, AP3D1, BCL11A, REL, FBXW11, SEMA5A, RBBP8, KATNB1, ERF, POLR3A, IFT140, CASK, SLC3A1, ARID2, MSL3, RPL17, WDR83OS, MBD5, NEDD4L, MSL2, ACTB, TGFBR2, KMT2B,
TTN, SF3B4, COL13A1, ALG11, CDC6, PRDM13, CTNNB1, OCLN, POLA1, CEP295, RSRC1, TELO2, HDAC8, DHCR24, SIM1, FBXL3, PIK3C2A, BBS10, MEG3, EMC1, MAMLD1, TCTN3, RMP64, HSD17B4, DVL3,
CTCF, LMNA, IPO8, EXOC7, RNU4ATAC, SKI, TTC8, UBA2, SCAPER, CSGALNACT1, GTF2H5, EBP, XPO1, RNF113A, DBR1, AUTS2, PRORP, SPEN, GLDN, PTH1R, YARS1, MGAT2, ZFX, CHST3, PPP3CA,
ARNT2, ARL6, KCNK9, CRPPA, MTM1, DGCR8, HYLS1, ODC1, NAA10, TARS1, COL1A1, RYR1, BBS7, PIEZO2, FLNA, POLR1D, KIF26A, TBX1, TASP1, WDPCP, WDR35, THSD4, NDE1, PUS7, ABAT,
IGF1R, INTS1, SCLT1, NUP188, SLC35B2, FBXO31, RTL1, RPL10, ALG9, MYH7, TRIO, FBXO11, TGFB2, OFD1, WBP11, MYMK, NR2F1, ORC6, EZH2, LOX, ORC4, ADAMTS2, TPM2, ATG7, FHL1,
CEP152, DSTYK, TMEM70

Set: HP_RETROGNATHIA
Retrognathia. An abnormality in which the mandible is mislocalised posteriorly. [https://orcid.org/0000-0002-0736-9199]
Exact source: HP:0000278
